Transcription factor: TFAP2C (transcription factor AP-2 gamma)
Species: Homo sapiens
Database: ChEA3 tissue library, retina
Content: genes co-expressed with the factor in samples of this tissue

Co-expressed genes (300):
VSTM2B, TFAP2B, KIT, RALGAPA2, LGI4, PCDH19, ZNF528, HEYL, TRIM67, MOB3B, NCAM1, TFAP2A, DENND11, WASH5P, DDX17, KIZ, NSG2, DSCAM, TMTC2, LRRTM2, CADM3, NES, AIF1L, TCP11X2, POGZ,
ASCL1, GRIN3A, RHBDL3, SCN2A, NXF2B, RBM33, SOX2, NNAT, USP43, CPNE4, OGT, NLGN4X, TOX3, MYB, ZBTB40, PCDH11X, PCYT1B, RBM5, STON1, PLP1, BHLHE22, ARK2C, NHS, PAK3, HIP1,
SYT6, PHF21A, PLPPR1, MAGI1, MUM1, ZDHHC8BP, RAB11FIP1P1, CELF2, PTPRZ1, SPEN, FBXW7, PTPRD, RGS8, RIBC2, LRRN3, SRGAP3, DNAAF9, TTC28, CLK1, SMARCC2, PREX1, MAB21L1, ZNF641, ZNF532, ZNF417,
ZIC3, PAX6, NR2C2, OLIG2, CDH20, SORCS1, RIMS3, ZNF662, SNRNP200, NEXMIF, STAG3, CXXC4, ZNF135, KDM2A, PUM1, SEMA6A, MTMR4, DNMT3B, GPM6A, ZNF558, PLXNA2, PIK3C2B, FABP7, PTPRO, LUC7L3,
BNIP3P9, RIMKLB, SOX4, ASXL3, ADAM22, ZNF248, ARHGEF26, STK32A, C2CD5, HP1BP3, C3orf70, KMT2A, FAM168A, UBXN7, GRIP1, CUX2, FAM184B, CELF1, SLC35E2B, GTF2IP1, SP1, TENM1, LUC7L2, CREBZF, RBM39,
CGN, TIA1, CBFA2T2, GLI3, IL1RAPL2, SETD5, MSL2, SALL3, PNISR, TTC14, DMTF1, SRSF4, PKIA, ADGRL2, RSPO2, ZNF300, SFPQ, SPRY3, LHX1, AGAP4, ADARB1, NIPBL, EPC2, VASH2, SLC25A27,
KDR, CHL1, ZNF397, MBTD1, MAGEE2, KANSL3, PLXNC1, BACH2, GRIA4, SCN3B, CNOT2, AGO4, DCAF8, ZNF776, ADAMTS18, DAPK1, NOL4, MTERF4, ZNF521, CCDC88A, ZNF711, DLG2, CNTNAP4, FNBP4, ARGLU1,
SON, ZNF559, NWD2, CACNA2D2, CTC-360J11.4, RIPOR2, MED13L, LGR4, STRIP1, KMT5B, HECTD4, VSX2, HNRNPA2B1, TBX2, GAPDHP37, ILDR2, MTCL2, KIAA1549, TRIM33, YPEL1, SEPTIN6, NAA40, SETBP1, RIMBP2, RNF144A,
PMEPA1, SF3B1, ANKRD10, KLF12, TCF4, UBR5, GRIA1, ZNF84, TACC2, ZNF586, C11orf87, SMG1, TRARG1, KIAA0408, AP002530.2, NRCAM, AGK, HUNK, SREK1, CTCF, ZNF551, WDR19, CHD6, ZMAT1, LSM11,
CASTOR3P, RP11-798K23.5, MTERF2, ZNF266, KIF5C, ARID1A, B3GALT2, RNPC3, KIDINS220, MARCHF6, EP400, ZFP62, NTSR2, NR2E1, DOCK3, RP1-20N2.7, KCTD15, OGA, GLRA2, HECTD2, SRSF5, HNRNPH1, EML4, NFIL3, SHD,
NCAN, CECR2, ZNF337, FUBP1, TRIB2, MYO15B, ZSWIM5, EWSR1, CELF5, RGL4, ZKSCAN2, GSK3B, ST6GAL2, ZNF117, MKRN1, CYP4F25P, TMTC4, SCN3A, MPPED2, PAK5, NKD1, ANKHD1, CAMK4, SORCS2, MEX3A,
UBN2, GNG2, CTB-60E11.12, SENP7, GATB, ABAT, ZNF704, USP24, INTS6L, PAXBP1, CASK, KLHL14, BRWD3, SRRM4, GDPD2, TFDP2, GRIA2, GTF2IRD2B, ERV3-1, EPHB2, RP5-981L23.2, HMGN2P15, WNK1, ZNF594, NAIP
